Phenotype: abnormal adrenal gland zona fasciculata morphology
Species: Mus musculus
Database: Mouse Genome Informatics, Mammalian Phenotype annotations of single-gene genotypes
Description: any structural anomaly of the wide middle zone of the adrenal cortex that produces cortisol (hydrocortisone)
Identifier: MP:0008294
Synonyms: abnormal adrenal fasciculata morphology; abnormal zona fasciculata morphology
Parent terms: is a abnormal adrenal cortex morphology
Child terms with annotated genes: abnormal adrenal gland zona fasciculata size (8); disorganized adrenal gland zona fasciculata (2)

Genes whose perturbation gives this phenotype (8):
- Armc5 (armadillo repeat containing 5): Armc5<tm1Stra>/Armc5<+> PMID:28911199
- B4galt1 (UDP-Gal:betaGlcNAc beta 1,4- galactosyltransferase, polypeptide 1): B4galt1<tm1Shur>/B4galt1<tm1Shur> PMID:9013935
- Drd2 (dopamine receptor D2): Drd2<tm1Ebo>/Drd2<tm1Ebo> PMID:9717839
- Gramd1b (GRAM domain containing 1B): Gramd1b<em1Pton>/Gramd1b<em1Pton> PMID:30220461
- Nr3c1 (nuclear receptor subfamily 3, group C, member 1): Nr3c1<Gt(ESKN92)Hgs>/Nr3c1<+> PMID:18697839
- Abcd1 (ATP-binding cassette, sub-family D member 1): Abcd1<tm1Kds>/Y PMID:15489218
- Cyp11a1 (cytochrome P450, family 11, subfamily a, polypeptide 1): Cyp11a1<tm2Bcc>/Cyp11a1<tm2Bcc> PMID:18174359
- Mc2r (melanocortin 2 receptor): Mc2r<tm1Dchi>/Mc2r<tm1Dchi> PMID:17989225

Further genes annotated to more specific terms (8):
Crh, Crhr1, Cyp11b1, Nnt, Ntrk2, Pbx1, Pdpk1, Pomc
